Structure: photoreceptor cell R6
Species: Drosophila melanogaster
Database: Alliance of Genome Resources curated wild-type expression
Description: Outer photoreceptor cell of the adult eye whose rhabdomere is located at the right angle vertex of the shorter of the two parallel sides of the trapezoid of rhabdomeres in each ommatidium. It has a single axon that projects along a single lamina optic cartridge (Fischbach and Dittrich, 1989; Wolff and Ready, 1993).
Identifier: FBbt:00004223
Synonyms: lamina receptor cell R6; R6
Parent terms: is a outer photoreceptor cell
Child terms with annotated genes: rhabdomere R6 (1); photoreceptor cell R6 stalk (1)

Genes expressed here (30):
- PlexA (Plexin A): (third instar larval stage, immunohistochemistry) PMID:20826677
- svp (seven up): (larval stage, RNA in situ) PMID:2105166; (third instar larval stage, in situ reporter) PMID:2105166; 2 more
- dlg1 (discs large 1): (adult stage, immunohistochemistry) PMID:20127822; (adult stage, immunohistochemistry) PMID:18464935
- Eps-15 (Epidermal growth factor receptor pathway substrate clone 15): (adult stage, immunohistochemistry) PMID:20127822
- B-H1 (BarH1): (pupal stage P5, immunohistochemistry) PMID:1346120; (prepupal stage P1, immunohistochemistry) PMID:1346120; 23 more
- stan (starry night): (pupal stage P6, immunohistochemistry) PMID:12754514
- Rh2 (Rhodopsin 2): (adult stage, protein expression) PMID:1707759; (adult stage, protein function) PMID:1403087
- Trl (Trithorax-like): (pupal stage P7, immunohistochemistry) PMID:18033669; (pupal stage P6, immunohistochemistry) PMID:18033669
- ninaE (neither inactivation nor afterpotential E): (larval stage, in situ reporter) PMID:11182084; (adult stage, in situ reporter) PMID:10847683; 4 more
- Rh3 (Rhodopsin 3): (adult stage, immunohistochemistry) PMID:1403087; (adult stage, protein expression) PMID:1707759
- gogo (golden goal): (pupal stage P6, immunohistochemistry) PMID:18341990; (pupal stage P7, immunohistochemistry) PMID:18341990
- sina (seven in absentia): (third instar larval stage, immunohistochemistry) PMID:2146028
- Khc (Kinesin heavy chain): (adult stage, immunohistochemistry) PMID:20127822
- cdi (center divider): (prepupal stage, immunohistochemistry) PMID:17118962; (third instar larval stage, immunohistochemistry) PMID:17118962
- dac (dachshund): (larval stage, immunohistochemistry) PMID:7821215
- sdk (sidekick): (pupal stage P7, immunohistochemistry) PMID:29361567; (pupal stage P6, immunohistochemistry) PMID:29361567; 2 more
- Csp (Cysteine string protein): (adult stage, immunohistochemistry) PMID:20127822
- Pect (Phosphoethanolamine cytidylyltransferase): (day 0 of adulthood, immunohistochemistry) PMID:30737130
- lz (lozenge): (adult stage, in situ reporter) PMID:12118258; (third instar larval stage, in situ reporter) PMID:27747375
- B-H2 (BarH2): (pharate adult stage P12(ii), immunohistochemistry) PMID:1346120; (pharate adult stage P11, immunohistochemistry) PMID:1346120; 22 more
- boss (bride of sevenless): (third instar larval stage, immunohistochemistry) PMID:7680109
- Delta (delta): (third instar larval stage, immunohistochemistry) PMID:7619731; (third instar larval stage, RNA in situ) PMID:7619731
- brp (bruchpilot): (adult stage, immunohistochemistry) PMID:20127822
- Bgb (Big brother): (third instar larval stage, immunohistochemistry) PMID:11526071
- rtp (retinophilin): (adult stage, immunohistochemistry) PMID:20739554
- trn (tartan): (third instar larval stage, in situ reporter) PMID:18350163; (third instar larval stage, immunohistochemistry) PMID:18350163
- rho (rhomboid): (prepupal stage P4(i), in situ reporter) PMID:1363086; (prepupal stage P4, in situ reporter) PMID:1363086; 11 more
- Rh4 (Rhodopsin 4): (adult stage, protein expression) PMID:1403087
- Arr2 (Arrestin 2): (adult stage, immunohistochemistry) PMID:20869596
- Syn (Synapsin): (adult stage, immunohistochemistry) PMID:20127822

Further genes annotated to more specific terms (2):
crb, fra
